# regulation of intracellular estrogen receptor signaling pathway (GO:0033146)

Organism: Mus musculus
Source: miEAA, GO Annotations indirect mature

microRNAs (10):
mmu-miR-10a-5p, mmu-miR-10b-5p, mmu-miR-3072-3p, mmu-miR-3073a-5p, mmu-miR-331-3p, mmu-miR-339-5p, mmu-miR-503-5p, mmu-miR-665-3p, mmu-miR-706, mmu-miR-9-5p
